ATP-dependent FeS chaperone activity
Caenorhabditis elegans, Gene Ontology annotations

Binding to and delivering metal ions to a target protein, driven by ATP hydrolysis.

Identifier: GO:0140663
Synonyms: ATP-dependent FeS carrier activity
Parent terms: is a metallochaperone activity; is a ATP-dependent activity
Aspect: molecular function
Evidence codes: IEA electronic annotation

Genes annotated directly (1):
- nubp-1 (Cytosolic Fe-S cluster assembly factor NUBP1 homolog): enables, IEA
